GO term: heparan sulfate proteoglycan metabolic process
Species: Rattus norvegicus
Database: Gene Ontology annotations
Description: The chemical reactions and pathways involving heparan sulfate proteoglycans, which consist of a core protein linked to a heparan sulfate glycosaminoglycan. The heparan sulfate chain is composed of the repeating disaccharide unit beta-(1,4)-N-acetyl-D-glucosamine-alpha-(1,4)-hexuronic acid, the former being either sulfated or deacetylated on its amino group as well as sulfated on one of its hydroxyl groups, and the latter being a mixture of sulfated and nonsulfated D-glucuronic and L-iduronic acids.
Identifier: GO:0030201
Synonyms: heparan sulfate proteoglycan metabolism; heparan sulphate proteoglycan metabolic process; heparan sulphate proteoglycan metabolism
Parent terms: is a proteoglycan metabolic process
Child terms with annotated genes: heparan sulfate proteoglycan biosynthetic process (28); heparan sulfate proteoglycan catabolic process (11)
Aspect: biological process
Evidence codes: IEA electronic annotation; ISO sequence orthology; ISS sequence or structural similarity

Genes annotated directly (3):
- Naglu (N-acetyl-alpha-glucosaminidase): acts upstream of or within, ISO
- Sulf1 (sulfatase 1): involved in, ISS; ISO
- Sulf2 (sulfatase 2): involved in, IEA; ISO

Further genes annotated to more specific terms (36):
- B3galt6 (Beta-1,3-galactosyltransferase 6)
- Ndst3 (N-deacetylase and N-sulfotransferase 3)
- Hs3st6 (heparan sulfate-glucosamine 3-sulfotransferase 6)
- Hs3st1 (heparan sulfate-glucosamine 3-sulfotransferase 1)
- Gusb (glucuronidase, beta)
- Hs3st2 (heparan sulfate-glucosamine 3-sulfotransferase 2)
- Ugdh (UDP-glucose 6-dehydrogenase)
- Sgsh (N-sulfoglucosamine sulfohydrolase)
- Ids (iduronate 2-sulfatase)
- Gns (glucosamine (N-acetyl)-6-sulfatase)
- Hs6st2 (heparan sulfate 6-O-sulfotransferase 2)
- Hs6st1 (heparan sulfate 6-O-sulfotransferase 1)
- Hgsnat (heparan-alpha-glucosaminide N-acetyltransferase)
- Hpse (heparanase)
- Hs2st1 (heparan sulfate 2-O-sulfotransferase 1)
- Ext2 (exostosin glycosyltransferase 2)
- Vangl2 (VANGL planar cell polarity protein 2)
- Gpc1 (glypican 1)
- Hs3st5 (heparan sulfate-glucosamine 3-sulfotransferase 5)
- Ndst2 (N-deacetylase and N-sulfotransferase 2)
- Extl3 (exostosin-like glycosyltransferase 3)
- Lipc (lipase C, hepatic type)
- Hs6st3 (heparan sulfate 6-O-sulfotransferase 3)
- Hs3st4 (heparan sulfate-glucosamine 3-sulfotransferase 4)
- Extl1 (exostosin-like glycosyltransferase 1)
- Ext1 (exostosin glycosyltransferase 1)
- Ndst1 (N-deacetylase and N-sulfotransferase 1)
- Idua (alpha-L-iduronidase)
- Hs3st3a1 (heparan sulfate-glucosamine 3-sulfotransferase 3A1)
- B3gat3 (beta-1,3-glucuronyltransferase 3)
- Hs3st3b1 (heparan sulfate-glucosamine 3-sulfotransferase 3B1)
- Ndst4 (N-deacetylase and N-sulfotransferase 4)
- Glce (glucuronic acid epimerase)
- Xylt1 (xylosyltransferase 1)
- Xylt2 (xylosyltransferase 2)
- Slc35d2 (solute carrier family 35 member D2)
